Set: 1-(3',4',5'-trimethoxyphenyl)-3-(3'',4''-dimethoxy-2'-hydroxyphenyl)propane
Species: Homo sapiens
Database: Harmonizome dataset CTD Gene-Chemical Interactions
Link: http://ctdbase.org/detail.go?type=chem&acc=C552420
Set type: chemical
Association: gene-chemical associations by manual literature curation
Measurement: association by literature curation

Genes (10):
- BAX (BCL2 associated X, apoptosis regulator)
- BCL2 (BCL2 apoptosis regulator)
- BID (BH3 interacting domain death agonist)
- CASP3 (caspase 3)
- CASP8 (caspase 8)
- CASP9 (caspase 9)
- CYCS (cytochrome c, somatic)
- PARP1 (poly(ADP-ribose) polymerase 1)
- TNFRSF10A (TNF receptor superfamily member 10a)
- TNFRSF10B (TNF receptor superfamily member 10b)
